Colonic Neoplasms
Homo sapiens, Rat Genome Database disease ontology annotations

Tumors of the COLON.

Identifier: DOID:9002928
Synonyms: colonic neoplasm; colonic tumor; colon neoplasm; colon neoplasms; neoplasm of colon
Parent terms: is a Colorectal Neoplasms
Child terms with annotated genes: colon cancer (3311); colonic benign neoplasm (9); Colitis-Associated Neoplasms (6)
Further genes annotated only to more specific terms: 3236
Evidence codes: EXP inferred from experiment; HEP high-throughput expression pattern; IAGP association of genotype and phenotype; IDA direct assay; IEP expression pattern; IMP mutant phenotype; ISO sequence orthology; TAS traceable author statement

Genes annotated directly (194):
- TAGLN: EXP from CTD PMID:15059925
- EOMES: EXP from CTD PMID:27539959
- GAST: EXP from CTD PMID:3952654
- TPM3 (tropomyosin 3): EXP from CTD PMID:19369484
- MACIR: EXP from CTD PMID:30705370
- FAS (Fas cell surface death receptor): resistance, ISO PMID:15796164
- POLB: EXP from CTD PMID:25030372
- S100A4: EXP from CTD PMID:21685359
- XDH: ISO PMID:3163916
- SLC2A1: EXP from CTD PMID:11953883
- DEFA5: EXP from CTD PMID:15844706
- CCL20: EXP from CTD PMID:15059925
- IL1B: EXP from CTD PMID:15059925
- RNF34: EXP from CTD PMID:16270526
- PDGFRB: ISO PMID:17050049
- RELA: EXP from CTD PMID:20715105
- MRE11: IAGP PMID:11850399; IAGP from ClinVar PMID:23080121
- CYP26A1 (cytochrome P450 family 26 subfamily A member 1): EXP from CTD PMID:16885356
- AXIN2: EXP from CTD PMID:21188121
- TP53BP1: EXP from CTD PMID:30705370
- KDR: ISO PMID:21098094
- ITIH4: EXP from CTD PMID:25200834; ISO PMID:25200834
- SLC19A1: EXP from CTD PMID:15705887
- KDM1A: EXP from CTD PMID:25043185
- TYMP: EXP from CTD PMID:18652704
- CKM (creatine kinase, M-type): EXP from CTD PMID:15059925
- ACTG2: EXP from CTD PMID:15059925
- MMP7: EXP from CTD PMID:15059925
- PARP4: EXP from CTD PMID:16204055 | exacerbates, ISO PMID:16204055
- BRD4: EXP from CTD PMID:26752646
- TCF19 (transcription factor 19): EXP from CTD PMID:15059925
- IGF2 (insulin like growth factor 2): EXP from CTD PMID:15057734
- MEN1: severity, ISO PMID:15054094
- PLXDC1: EXP from CTD PMID:39267413
- ACTA2: EXP from CTD PMID:15059925
- BCL2: EXP from CTD PMID:10223192; ISO PMID:17404573
- PRKN: EXP from CTD PMID:19946270
- PDCD1: treatment, ISO PMID:19208793
- USP39 (ubiquitin specific peptidase 39): EXP from CTD PMID:34822033
- RHOJ: EXP from CTD PMID:15059925
- MEP1A: EXP from CTD PMID:15059925
- MLH1: EXP from CTD PMID:25043185; IAGP from ClinVar; IAGP from ClinVar PMID:32658311
- MKI67: EXP from CTD PMID:19028472; ISO PMID:22070864
- CCAT1 (colon cancer associated transcript 1): EXP from CTD PMID:26752646
- LTF: EXP from CTD PMID:12079509
- ODC1: EXP from CTD PMID:12810952
- BAP1: EXP from CTD PMID:25231345
- RUNX3: IDA PMID:15386381
- VEGFA: EXP from CTD PMID:18987561; ISO PMID:21098094
- TYMS: EXP from CTD PMID:15355913
- PTGS2: EXP from CTD PMID:12189188; ISO PMID:21268133
- LGR5 (leucine rich repeat containing G protein-coupled receptor 5): EXP from CTD PMID:21188121
- FZD2: EXP from CTD PMID:21188121
- S100A9: EXP from CTD PMID:15059925
- SLC16A1: EXP from CTD PMID:11953883
- ALOX5: EXP from CTD PMID:14569062
- STAT3: EXP from CTD PMID:19028472
- MAPK8 (mitogen-activated protein kinase 8): IEP PMID:17591974 | treatment, IDA PMID:18460448
- CCND2: EXP from CTD PMID:15059925
- ICAM1: EXP from CTD PMID:16497620
- SRC: EXP from CTD PMID:14569062
- BECN1: EXP from CTD PMID:20876807
- CD40LG: ISO PMID:20378141
- CDKN2A: ISO PMID:12189186
- YBX1: EXP from CTD PMID:28077578
- GUCY1A1 (guanylate cyclase 1 soluble subunit alpha 1): EXP from CTD PMID:15059925
- RFC1: EXP from CTD PMID:18926688
- LPL: EXP from CTD PMID:15059925
- F5: EXP from CTD PMID:25200834; ISO PMID:25200834
- DNMT1: EXP from CTD PMID:19723570 | treatment, ISO PMID:19723570
- MAP2K6: EXP from CTD PMID:15037631
- RECK: EXP from CTD PMID:17443689
- FBP1: EXP from CTD PMID:22039417
- MAD1L1: TAS PMID:11423979
- FOS: IMP PMID:21344377
- CCL3: EXP from CTD PMID:36346222
- CAD: ISO PMID:7053379
- SPARC: EXP from CTD PMID:17397030
- TNFSF10: EXP from CTD PMID:15993848
- HES1: EXP from CTD PMID:19147571
- A2M: EXP from CTD PMID:15059925
- CRYAB: EXP from CTD PMID:15059925
- NFKB1: EXP from CTD PMID:19028472
- PLCB1: EXP from CTD PMID:15059925
- SLC22A1 (solute carrier family 22 member 1): EXP from CTD PMID:15059925
- SH3KBP1: EXP from CTD PMID:15059925
- MTOR: EXP from CTD PMID:30705370
- CCND1: EXP from CTD PMID:18283038
- PIK3R2: ISO PMID:22733740
- MMP12: EXP from CTD PMID:15059925
- BAK1 (BCL2 antagonist/killer 1): EXP from CTD PMID:18349538
- PROM1: EXP from CTD PMID:21188121
- PECAM1: ISO PMID:22832932
- MIR98: EXP from CTD PMID:27270317
- TNFRSF10A: EXP from CTD PMID:17075118
- CXCL10 (C-X-C motif chemokine ligand 10): EXP from CTD PMID:15059925
- GSTM5 (glutathione S-transferase mu 5): EXP from CTD PMID:15059925
- SULT1A1: EXP from CTD PMID:15059925
- LRG1: EXP from CTD PMID:25200834
- PPARG: EXP from CTD PMID:20540935
- MSH2: IAGP from ClinVar PMID:25741868
- CCL2: treatment, IDA PMID:16224495
- ITGA7 (integrin subunit alpha 7): EXP from CTD PMID:15059925
- PCNA: EXP from CTD PMID:19028472
- COL18A1: severity, ISO PMID:16437622
- HIF1A: severity, IDA PMID:21812995
- CDKN1A: EXP from CTD PMID:20876807
- PTP4A3: EXP from CTD PMID:23555575
- MYC: EXP from CTD PMID:12189186 | treatment, ISO PMID:22641368
- MECOM: EXP from CTD PMID:23770046
- NOX4: EXP from CTD PMID:20715105
- PMS2: IAGP PMID:10763829
- CACNA2D1 (calcium voltage-gated channel auxiliary subunit alpha2delta 1): EXP from CTD PMID:15059925
- CCR1: EXP from CTD PMID:36346222
- MAOB: EXP from CTD PMID:15059925
- CCNE1 (cyclin E1): ISO PMID:14614307
- NDRG2: EXP from CTD PMID:15059925
- GRIK2: EXP from CTD PMID:30705370
- IL32: EXP from CTD PMID:25279216
- CP: EXP from CTD PMID:23792645
- NOD2: IAGP PMID:20223031
- BRCA2: IAGP from ClinVar PMID:11802209
- XAF1: EXP from CTD PMID:15843754
- ASCL2: EXP from CTD PMID:15059925
- HDAC2: IAGP PMID:16642021; IEP PMID:23724067
- KCNH2: EXP from CTD PMID:16086867
- MCM2: EXP from CTD PMID:23770000
- CCNH: EXP from CTD PMID:30705370
- MMP9: EXP from CTD PMID:15725655; ISO PMID:21268133 | disease progression, ISO PMID:20428773
- TNF: EXP from CTD PMID:12842827
- ID3: EXP from CTD PMID:15059925
- PLAU: IEP PMID:3884145 | treatment, IDA PMID:19214512
- SOD2: EXP from CTD PMID:25279216
- EIF3I: EXP from CTD PMID:24056964
- OXT: EXP from CTD PMID:8647655
- JUN: EXP from CTD PMID:12628520
- TGFBR2: EXP from CTD PMID:7761852
- CTNNB1: EXP from CTD PMID:12628520
- PCP4: EXP from CTD PMID:15059925
- LEP: EXP from CTD PMID:17354198
- NOTCH1: EXP from CTD PMID:19147571
- IFNG: EXP from CTD PMID:10866311
- IL1RN: EXP from CTD PMID:18987561
- MIR223: EXP from CTD PMID:29660302
- SERTAD1: EXP from CTD PMID:18097604
- UHRF1: treatment, ISO PMID:20442318
- CDX2: EXP from CTD PMID:29439001
- HMGCS2: EXP from CTD PMID:15059925
- ALOX12B: EXP from CTD PMID:30258081
- RCOR1: EXP from CTD PMID:25043185
- KRAS: EXP from CTD PMID:10813127
- PRR5-ARHGAP8: EXP from CTD PMID:25279216
- NOX1: EXP from CTD PMID:20715105
- NFKB2 (nuclear factor kappa B subunit 2): IAGP from ClinVar PMID:25741868
- MUTYH: EXP from CTD PMID:25030372
- KDM5B: EXP from CTD PMID:25043185
- ERBB2 (erb-b2 receptor tyrosine kinase 2): EXP from CTD PMID:11222871
- JAK3: treatment, ISO PMID:23514809
- ATP7A: EXP from CTD PMID:17510416
- GCG: EXP from CTD PMID:22323126
- CASP3: treatment, ISO PMID:18366456
- HSPB1: EXP from CTD PMID:15059925
- CCR5 (C-C motif chemokine receptor 5): EXP from CTD PMID:36346222
- CBR1: EXP from CTD PMID:21056497
- BIRC5: EXP from CTD PMID:16224667
- HNF1B: EXP from CTD PMID:39887605
- TCF7L2: EXP from CTD PMID:21383188
- SLCO1B3: EXP from CTD PMID:22326869
- TNFRSF9: EXP from CTD PMID:25279216
- LEF1: EXP from CTD PMID:21188121
- BAX (BCL2 associated X, apoptosis regulator): EXP from CTD PMID:17404573
- NOS2: EXP from CTD PMID:16105666
- APC: EXP from CTD PMID:10383901; IAGP from ClinVar PMID:17963004; ISO PMID:17360473
- IGFBP1: EXP from CTD PMID:15059925
- TP53: EXP from CTD PMID:17075118
- PIK3R1: TAS PMID:16847462
- UMPS: EXP from CTD PMID:18652704
- PTGER3: severity, ISO PMID:15247185
- MIR31: HEP PMID:20848542
- WT1: EXP from CTD PMID:14961577
- DMBT1: EXP from CTD PMID:15059925
- FOLR1: EXP from CTD PMID:15705887
- DPYD (dihydropyrimidine dehydrogenase): EXP from CTD PMID:18652704
- PRF1: ISO PMID:19785028
- HSPA2: EXP from CTD PMID:15059925
- EPCAM: IAGP from ClinVar
- GAP43 (growth associated protein 43): EXP from CTD PMID:15059925
- TRMT11: EXP from CTD PMID:30705370
- MTHFR: EXP from CTD PMID:16284371
- ALDH1B1: EXP from CTD PMID:25641190
- GSK3B: disease progression, IEP PMID:23389968 | treatment, IDA PMID:23729362; IMP PMID:23729362
- SERPINB5: EXP from CTD PMID:15059925
- SLC5A8: EXP from CTD PMID:15090606
- EGFR: EXP from CTD PMID:14569062
